# structural constituent of ribosome

Organism: Danio rerio
Source: Gene Ontology annotations
Aspect: molecular function
Evidence codes: IBA biological aspect of ancestor; IEA electronic annotation; ISS sequence or structural similarity

The action of a molecule that contributes to the structural integrity of the ribosome.

Genes annotated directly (7):
- mrpl10 (mitochondrial ribosomal protein L10): enables, ISS; IBA
- mrpl41 (mitochondrial ribosomal protein L41): enables, IEA; ISS; IBA
- mrpl51 (mitochondrial ribosomal protein L51): enables, IEA; ISS; IBA
- mrps24 (mitochondrial ribosomal protein S24): enables, ISS
- mrps7 (mitochondrial ribosomal protein S7): enables, ISS; IBA
- rpl24 (ribosomal protein L24): enables, IEA; ISS; IBA
- rps25 (ribosomal protein S25): enables, IBA; IEA

Genes annotated directly: enables, IBA (7):
- rplp0 (ribosomal protein, large, P0)
- mrpl1 (mitochondrial ribosomal protein L1)
- ubc (ubiquitin C)
- srbd1 (S1 RNA binding domain 1)
- mrpl54 (mitochondrial ribosomal protein L54)
- mrpl57 (mitochondrial ribosomal protein L57)
- isg15 (ISG15 ubiquitin like modifier)

Genes annotated directly: enables, IEA; IBA (36):
mrpl12, mrpl15, mrpl16, mrpl2, mrpl23, mrpl24, mrpl3, mrpl32, mrpl4, mrpl47, mrpl49, mrpl55, mrps12, mrps18a, mrps34, mrps35, rpl10, rpl13, rpl18a, rpl19, rpl23, rpl27, rpl34, rpl35, rpl36,
rpl36a, rpl8, rps15a, rps18, rps21, rps28, rps3a, rps4x, rps7, rps8a, rpsa

Genes annotated directly: enables, IEA (16):
- rps11b (ribosomal protein S11b)
- mrpl52 (mitochondrial ribosomal protein L52)
- faub (FAU ubiquitin like and ribosomal protein S30 fusion b)
- rpl10a (ribosomal protein L10a)
- mrpl34 (mitochondrial ribosomal protein L34)
- rsl24d1 (ribosomal L24 domain containing 1)
- mrps15 (mitochondrial ribosomal protein S15)
- mrps21 (mitochondrial ribosomal protein S21)
- mrpl14 (mitochondrial ribosomal protein L14)
- mrpl37 (mitochondrial ribosomal protein L37)
- mrpl36 (mitochondrial ribosomal protein L36)
- mrps10 (mitochondrial ribosomal protein S10)
- mrps23 (mitochondrial ribosomal protein S23)
- gdpd4b (glycerophosphodiester phosphodiesterase domain containing 4b)
- mrpl33 (mitochondrial ribosomal protein L33)
- mrps31 (mitochondrial ribosomal protein S31)

Identifier: GO:0003735
Parent terms: is a structural molecule activity
